# GO0007598 blood coagulation extrinsic pathway

Organism: Homo sapiens
Source: miEAA, miRWalk GO mature

microRNAs (12):
hsa-miR-98-5p hsa-miR-124-3p hsa-miR-130b-3p hsa-miR-26b-5p hsa-miR-155-5p hsa-miR-92a-3p hsa-miR-93-5p hsa-miR-132-3p hsa-miR-16-5p hsa-miR-335-5p hsa-miR-7-5p hsa-miR-375-3p
